# alcohol binding (GO:0043178)

Organism: Mus musculus
Source: miEAA, GO Annotations indirect mature

microRNAs (3):
- mmu-miR-494-3p
- mmu-miR-504-5p
- mmu-miR-466i-3p
